# LIN28B (lin-28 RNA binding posttranscriptional regulator B)

Organism: Homo sapiens
Source: ChEA3 tissue library, lymphatic
Content: genes co-expressed with the factor in samples of this tissue

Co-expressed genes (300):
IRS4 PSMB11 HES3 PNMA8A DEFA6 ST8SIA2 NXPH2 PLEK2 NKAIN4 ASCL1 SLC17A8 RAG1 RP11-766F14.2 CCL25 IGF2BP1 SLC46A2 TBATA DMRT2 FATE1 FOXN1 IL17REL EPX RAB42 NAT14 CD1B
CAPN11 EMILIN3 SLIT1 SMPD3 AGTR2 OLFM3 SSTR3 STOX1 CD1E FAM163A PRSS16 CALN1 GABRA1 PAX1 PAFAH2 KREMEN2 UHRF1 DCC CYMP ADA CLEC2L DEFA8P CBX2 JPH1 TUBB
NPTX1 IL36A CFC1 KRT32 RAG2 PRG2 ABCD3 CYP26B1 MAPK4 RP1-37N7.5 COL17A1 ZBED2 GRAP2 OR10R1P CCR9 PRKCG KRT19P1 TOP2A GJB6 ADORA2A CD8B DLEU7 CIB2 PABPC4L CAPSL
PTCRA FRMD1 TRBV4-3 KRT31 STMN1 NEURL3 TERT LRRC10B KCNIP3 CD1A GPR31 AC104389.2 BIRC2 TRBV12-5 HDAC7 EPHA1 FOXO6 LMNB2 LY75 SMC4 LZTFL1 ELOVL4 MTA3 PSIP1 HOMER2P2
HMGA1 CCDC8 TCF7 TRBV12-4 CDC25A DHX9 LETM1 NPFFR2 BHLHE23 TPX2 LMNB1 PRG3 NUCB2 CRYGN CNTNAP2 COL26A1 KDM1A CDT1 TP53AIP1 PTPRT EVPLL H3C6 TRDJ3 PPP2R3B C22orf31
TRBV5-1 C11orf16 DHFR DLGAP5 SPX CHRM2 CCT4 IKZF2 KRT5 S100A14 KRT8P8 OR10AC1 RP11-872D17.8 HTR5A MNS1 SLC35F3 BUB1B AC011155.1 PTP4A2 GAL3ST4 SLC7A3 CLC SLC29A1 XRCC5 AXIN2
PTK7 GRSF1 NCAPD2 SIX1 TCF12 COL11A2 ZNF750 LRRC14B WNK2 TRBV12-3 ARHGAP42 GUCY2F TMPO CD1C MSH2 RMND5A CKAP5 COL27A1 TRBV8-2 SMC2 RGS10 PITPNM2 ACTG1 MAL STMN3
SMARCA4 HAUS6 CD3G CCT7 XPO1 PLAG1 KIF15 PKP1 PTGDR2 MEIOB CTB-147C22.3 CRIPTO GSE1 USP1 IGHV3-57 MCM4 MCM7 TRIM28 SERBP1 NSD2 IGHVIII-67-4 TYMS RRP1B CDH3 TRBV9
MCM6 RBBP8 NRK MTREX GPC2 NTF4 PITHD1 RRM1 CD4 ALPK2 PCNA HDGF ITM2A DDR1 SYNCRIP NONO HS3ST4 HS3ST6 SH2D1A HIRA GLI2 PXYLP1 TRAV18 CAPRIN1 RP11-501C14.7
KIF14 SCN7A TMEM72 FOXD4L3 EPHB6 FBXL12 E2F2 LDHB SRSF1 NUP205 AQP3 UBA2 ELFN1 HSPA8P20 IGDCC4 MSH6 NPPC SH2D7 TOPBP1 BUB1 RAD21 SGO2 VN1R76P MATR3 CH17-60O17.1
MCM3 KHSRP PNMA8B PLCL1 KRT34 TRBC2 TSPYL5 MKI67 TTK PPP1R1C LIG4 PRPF19 LRRN3 FBN2 PEX5 CHD1 CAND1 CAPN6 SPOCD1 ZNF367 ARHGAP19 TFDP2 PM20D2 RFWD3 PTPRD
ATAD2 KIAA1549L TP63 UGT3A2 KRT8P11 TM7SF3 MAP1A CHD4 DSG3 NCAPG PAICS H2AX NEUROG1 BNC1 ARSI ROBO1 PTBP1 MPO HDAC2 SPDL1 RP11-460B17.1 SIX2 BEST3 POLR1A FOXO1B
